Organism: Homo sapiens
Source: Enrichr library Rummagene kinases
Set type: gene sets mined from supplementary tables of open-access papers
Resource: https://rummagene.com/

Genes (62):
- ACTB (actin beta)
- ACTG1 (actin gamma 1)
- ACTN1 (actinin alpha 1)
- ACTN4 (actinin alpha 4)
- AKT1 (AKT serine/threonine kinase 1)
- ARHGEF6 (Rac/Cdc42 guanine nucleotide exchange factor 6)
- ATM (ATM serine/threonine kinase)
- CDC42 (cell division cycle 42)
- CREB1 (cAMP responsive element binding protein 1)
- CREB5 (cAMP responsive element binding protein 5)
- CREBBP (CREB binding lysine acetyltransferase)
- CTNNB1 (catenin beta 1)
- EP300 (EP300 lysine acetyltransferase)
- FNBP1 (formin binding protein 1)
- FOS (Fos proto-oncogene, AP-1 transcription factor subunit)
- HIF1A (hypoxia inducible factor 1 subunit alpha)
- ILKAP (ILK associated serine/threonine phosphatase)
- IRS2 (insulin receptor substrate 2)
- IRS4 (insulin receptor substrate 4)
- ITGB2 (integrin subunit beta 2)
- ITGB5 (integrin subunit beta 5)
- JUN (Jun proto-oncogene, AP-1 transcription factor subunit)
- LEF1 (lymphoid enhancer binding factor 1)
- LIMS1 (LIM zinc finger domain containing 1)
- MAP2K4 (mitogen-activated protein kinase kinase 4)
- MAPK1 (mitogen-activated protein kinase 1)
- MAPK3 (mitogen-activated protein kinase 3)
- MAPK8 (mitogen-activated protein kinase 8)
- MAPK9 (mitogen-activated protein kinase 9)
- MMP9 (matrix metallopeptidase 9)
- MYH3 (myosin heavy chain 3)
- MYH9 (myosin heavy chain 9)
- MYL4 (myosin light chain 4)
- MYL6 (myosin light chain 6)
- PARVB (parvin beta)
- PDPK1 (3-phosphoinositide dependent protein kinase 1)
- PDPK2P (3-phosphoinositide dependent protein kinase 2, pseudogene)
- PIK3CB (phosphatidylinositol-4,5-bisphosphate 3-kinase catalytic subunit beta)
- PIK3CD (phosphatidylinositol-4,5-bisphosphate 3-kinase catalytic subunit delta)
- PIK3CG (phosphatidylinositol-4,5-bisphosphate 3-kinase catalytic subunit gamma)
- PIK3R2 (phosphoinositide-3-kinase regulatory subunit 2)
- PIK3R4 (phosphoinositide-3-kinase regulatory subunit 4)
- PPP1R14B (protein phosphatase 1 regulatory inhibitor subunit 14B)
- PPP2CA (protein phosphatase 2 catalytic subunit alpha)
- PPP2R1A (protein phosphatase 2 scaffold subunit Aalpha)
- PPP2R2A (protein phosphatase 2 regulatory subunit Balpha)
- PPP2R2B (protein phosphatase 2 regulatory subunit Bbeta)
- PPP2R3A (protein phosphatase 2 regulatory subunit B''alpha)
- PPP2R3B (protein phosphatase 2 regulatory subunit B''beta)
- PPP2R5B (protein phosphatase 2 regulatory subunit B'beta)
- PPP2R5D (protein phosphatase 2 regulatory subunit B'delta)
- PTEN (phosphatase and tensin homolog)
- PTGS2 (prostaglandin-endoperoxide synthase 2)
- PTPA (protein phosphatase 2 phosphatase activator)
- RELA (RELA proto-oncogene, NF-kB subunit)
- RHOC (ras homolog family member C)
- RHOT1 (ras homolog family member T1)
- RHOT2 (ras homolog family member T2)
- RPS6KA5 (ribosomal protein S6 kinase A5)
- SH2B2 (SH2B adaptor protein 2)
- TNF (tumor necrosis factor)
- TNFRSF1A (TNF receptor superfamily member 1A)

Set: PMC4608219-12920 2015 141 MOESM2 ESM.xlsx-Supp15 ILK Signalling-ILK Signalling 10 ILK
Study: PMC4608219
